Organism: Mus musculus
Source: RegNetwork

Targets (11):
- Jup (junction plakoglobin)
- Csf1r (colony stimulating factor 1 receptor)
- Tal2 (T cell acute lymphocytic leukemia 2)
- Cebpa (CCAAT/enhancer binding protein alpha)
- Id4 (inhibitor of DNA binding 4)
- Atoh1 (atonal bHLH transcription factor 1)
- Neurog1 (neurogenin 1)
- Spi1 (Spi-1 proto-oncogene)
- Neurod1 (neurogenic differentiation 1)
- Neurod4 (neurogenic differentiation 4)
- Id3 (inhibitor of DNA binding 3)

Regulator: Runx1t1 (RUNX1 translocation partner 1)
